Organism: Homo sapiens
Source: Enrichr library lncHUB lncRNA Co-Expression
Set type: genes whose expression correlates most with the named gene across public RNA-seq samples
Resource: https://amp.pharm.mssm.edu/lnchub/

Genes (100):
- OR14I1 (olfactory receptor family 14 subfamily I member 1)
- HPCAL4 (hippocalcin like 4)
- GABRA5 (gamma-aminobutyric acid type A receptor subunit alpha5)
- TTC9B (tetratricopeptide repeat domain 9B)
- AK5 (adenylate kinase 5)
- TAFA1 (TAFA chemokine like family member 1)
- CACNG3 (calcium voltage-gated channel auxiliary subunit gamma 3)
- CREG2 (cellular repressor of E1A stimulated genes 2)
- HTR5A (5-hydroxytryptamine receptor 5A)
- RAB3A (RAB3A, member RAS oncogene family)
- SYT16 (synaptotagmin 16)
- SV2B (synaptic vesicle glycoprotein 2B)
- ATP2B2 (ATPase plasma membrane Ca2+ transporting 2)
- SLC12A5 (solute carrier family 12 member 5)
- DLG4 (discs large MAGUK scaffold protein 4)
- GABRG2 (gamma-aminobutyric acid type A receptor subunit gamma2)
- MCHR2 (melanin concentrating hormone receptor 2)
- CCK (cholecystokinin)
- CPNE6 (copine 6)
- SCN8A (sodium voltage-gated channel alpha subunit 8)
- CNKSR2 (connector enhancer of kinase suppressor of Ras 2)
- PTPN5 (protein tyrosine phosphatase non-receptor type 5)
- MAST3 (microtubule associated serine/threonine kinase 3)
- SCN2A (sodium voltage-gated channel alpha subunit 2)
- SCN2B (sodium voltage-gated channel beta subunit 2)
- GRIN2B (glutamate ionotropic receptor NMDA type subunit 2B)
- NGEF (neuronal guanine nucleotide exchange factor)
- KIAA0513 (KIAA0513)
- NCS1 (neuronal calcium sensor 1)
- PACSIN1 (protein kinase C and casein kinase substrate in neurons 1)
- FRMPD4 (FERM and PDZ domain containing 4)
- PHYHIP (phytanoyl-CoA 2-hydroxylase interacting protein)
- SHANK1 (SH3 and multiple ankyrin repeat domains 1)
- SULT4A1 (sulfotransferase family 4A member 1)
- DNM1 (dynamin 1)
- KCNA2 (potassium voltage-gated channel subfamily A member 2)
- PRRT2 (proline rich transmembrane protein 2)
- SLC4A10 (solute carrier family 4 member 10)
- VSNL1 (visinin like 1)
- MAP1A (microtubule associated protein 1A)
- PNMA8C (PNMA family member 8C)
- CAMKV (CaM kinase like vesicle associated)
- ADAM11 (ADAM metallopeptidase domain 11)
- DNAJC6 (DnaJ heat shock protein family (Hsp40) member C6)
- HTR2A (5-hydroxytryptamine receptor 2A)
- CAMK2A (calcium/calmodulin dependent protein kinase II alpha)
- DLGAP3 (DLG associated protein 3)
- SNCB (synuclein beta)
- CALM3 (calmodulin 3)
- KCNJ9 (potassium inwardly rectifying channel subfamily J member 9)
- PHF24 (PHD finger protein 24)
- KCNC1 (potassium voltage-gated channel subfamily C member 1)
- CYP46A1 (cytochrome P450 family 46 subfamily A member 1)
- PRKCG (protein kinase C gamma)
- ERC2 (ELKS/RAB6-interacting/CAST family member 2)
- GRIN1 (glutamate ionotropic receptor NMDA type subunit 1)
- NCDN (neurochondrin)
- RBFOX1 (RNA binding fox-1 homolog 1)
- STX1B (syntaxin 1B)
- NPTXR (neuronal pentraxin receptor)
- GRM3 (glutamate metabotropic receptor 3)
- SYN2 (synapsin II)
- BSN (bassoon presynaptic cytomatrix protein)
- OR5H2 (olfactory receptor family 5 subfamily H member 2)
- GABRA4 (gamma-aminobutyric acid type A receptor subunit alpha4)
- SLC6A1 (solute carrier family 6 member 1)
- TBR1 (T-box brain transcription factor 1)
- KIF5A (kinesin family member 5A)
- HIPK4 (homeodomain interacting protein kinase 4)
- PRAMEF4 (PRAME family member 4)
- SMIM43 (small integral membrane protein 43)
- SLC6A7 (solute carrier family 6 member 7)
- RFPL1 (ret finger protein like 1)
- CALR3 (calreticulin 3)
- SNAP25 (synaptosome associated protein 25)
- GNG3 (G protein subunit gamma 3)
- SYN1 (synapsin I)
- SLC17A7 (solute carrier family 17 member 7)
- ADAD1 (adenosine deaminase domain containing 1)
- PRKAR1B (protein kinase cAMP-dependent type I regulatory subunit beta)
- NEUROD6 (neuronal differentiation 6)
- GRM2 (glutamate metabotropic receptor 2)
- CACNG8 (calcium voltage-gated channel auxiliary subunit gamma 8)
- ENC1 (ectodermal-neural cortex 1)
- ELMOD1 (ELMO domain containing 1)
- TMEM151B (transmembrane protein 151B)
- SLC1A2 (solute carrier family 1 member 2)
- CELF5 (CUGBP Elav-like family member 5)
- CHN1 (chimerin 1)
- MPPED1 (metallophosphoesterase domain containing 1)
- NAPB (NSF attachment protein beta)
- NRGN (neurogranin)
- CHD5 (chromodomain helicase DNA binding protein 5)
- MYT1L (myelin transcription factor 1 like)
- C1QL3 (complement C1q like 3)
- KCNJ4 (potassium inwardly rectifying channel subfamily J member 4)
- KCNV1 (potassium voltage-gated channel modifier subfamily V member 1)
- FBXL16 (F-box and leucine rich repeat protein 16)
- DDN (dendrin)
- KCNS2 (potassium voltage-gated channel modifier subfamily S member 2)

Gene set: LINC01164
